GO term: COPII receptor activity
Species: Saccharomyces cerevisiae S288C
Database: Gene Ontology annotations
Description: Binding specifically to a substance (cargo) to deliver it to a COPII transport vesicle. Cargo receptors span a membrane (either the plasma membrane or a vesicle membrane), binding simultaneously to cargo molecules and coat adaptors, to efficiently recruit soluble proteins to nascent vesicles.
Identifier: GO:0097020
Parent terms: is a cargo receptor activity
Aspect: molecular function
Evidence codes: IBA biological aspect of ancestor; IEA electronic annotation; IMP mutant phenotype; IPI physical interaction

Genes annotated directly (2):
- SVP26 (Svp26p): enables, IMP PMID:20236934; IPI with MNN2 (has input MNN2) PMID:20236934; IPI with KTR3 (has input KTR3) PMID:20236934; IPI with MNN5 (has input MNN5) PMID:20236934; 2 more
- ERV29 (protein ERV29): enables, IMP PMID:11711675
